# TGF-beta Signaling in Skin Aging

Organism: Homo sapiens
Source: Enrichr library Elsevier Pathway Collection
Set type: genes taking part in a curated pathway
Resource: http://www.transgene.ru/disease-pathways/

Genes (11):
TGFBR2, TGFB1, SMAD7, SMAD4, MMP1, CCN2, SMAD3, TGFBR1, COL1A2, SMAD2, SMURF2
